Organism: Homo sapiens
Source: ChEA3 tissue library, other lower GI
Content: genes co-expressed with the factor in samples of this tissue

Co-expressed genes (300):
AKR1B1P1, STOX2, SULT1E1, CALM1P2, OR6T1, KRT8P43, RP11-259G18.3, KRT16P1, GYG1P1, CDKL4, RP11-419M24.1, PLAG1, SV2B, EML4, SEMA3D, CTBP2P3, RBM17P3, KCTD9P5, H2AC21, RPF2P1, KLHL23, CAMK4, UQCRFS1P2, RP11-79P5.3, PRB4,
MYO3A, RALYL, FAM32BP, PLA2G12A, PANK1, FAM8A5P, NLRP14, GAB1, TOMM20P2, SATB1, FCF1P1, ZNF827, PDE1C, ADAM30, RP11-126O22.6, LRRN3, HDAC1P1, NR5A2, RAB3C, H4C1, IGF2BP1, CCND2, C10orf62, FOXP2, CHRM3,
H2AC4, PDE5A, CCDC68, HMGB1P36, CHRNA7, PLCXD2, MTSS1, CTB-85P21.1, SETP2, SDR16C6P, CAB39P1, BCL11B, BEND4, MBNL3, RP11-45P22.2, VDAC1P3, CLPSL1, CTPS2, APC, TENM1, ATP8A1, IGF2BP3, HHIP, FLRT3, TRIM50,
RP11-466H18.1, C5, SETP21, NEDD4L, C3orf70, SOX6, KIAA0408, TSPAN6, GPC6, NELL1, ADD3, PGAP1, P2RY4, KCNT2, HMGN2P17, TRIM24, CNTNAP2, CTNNA3, GABRA1, RAVER2, SLC5A7, RP5-854E16.2, ROBO2, USP17L15, N4BP2,
PKIA, KCNH8, LARP1P1, KITLG, MTND4P2, GABRB2, SACK1B, AC008069.2, PHACTR2, GAGE2E, HMGB3P27, CADM2, GAS2L3, SPINK6, SLITRK1, ZNF91, ZNF543, OR7E163P, TRAV22, EEIG2, BMP5, PCDH9, RBMS3, RP11-476B13.2, PAG1,
RP11-95M15.2, SOX11, CDK6, RPS3AP33, ASB9P1, RALGPS2, CNTN6, PDE3B, KRT19P2, TTLL7, H3C12, GUCY1A1, PRSS35, GCNT1, ADGRL3, C1GALT1, DCLK1, CHRNB3, RP11-727F15.14, FAT1, RPL12P7, KNL1, ANK2, NOL4, LIFR,
PHF3, RPL21P109, PLXDC2, SHISA3, KLHL4, MACIR, NIPAL1, POLK, NR3C1, NELL2, PDE3A, NRK, ARL4AP2, EDIL3, REEP1, ASCL1, SCML4, SCN3B, MAGI3, BCL2L14, RARB, GLCE, SH3BGRL2, TMEM178B, MYT1,
ZNF776, AC000095.9, THRB, SGCD, TRIM71, ZNF354B, PLOD2, TRIM59, ATP8B1, KRT27, ZEB2, RFX6, PUS10, B3GALT2, ANKRD50, ELAVL4, IL1RAPL1, NUP155, RP11-360O19.5, FOXA1, ADGRL2, CFTR, RP11-730A19.5, RAB3IP, MEST,
KRT8P8, DMD, PCSK2, CSMD3, CTF2P, LIN7C, FAT3, OGN, FHIP1A, IL18, UTY, POU2F1, C1orf116, AC138035.3, TBL1XR1, AKAP7, RP11-21G15.1, PIEZO2, GAS2, PROX1, PKN2, CCSER1, CXADR, ATF7IP, NEXMIF,
ARL5A, AP000350.10, GAPDHP1, SH3GL3, GLRX3P2, UGT8, CYP7A1, MTRNR2L11, NECTIN3, NRXN1, SEPSECS, CASK, LCORL, ST8SIA3, MEOX2, SAMD5, ALDH5A1, TMPO, PANK3, SCN7A, RP11-509P12.1, SSX2IP, ATRNL1, LRATD1, DACH1,
ANKMY2, ESRRG, RFFL, ARL5B, BRCA2, MPP7, OPCML, RMND5A, GPRIN3, SP3P, CACNA1E, LCOR, NADK2, RP3-403A15.5, RP11-722G7.1, FSTL5, PTGER3, ARHGAP18, NDUFB4P2, TMEFF2, HS3ST5, CEP57, HADHAP1, HAUS1P3, FRZB,
MEIS2, POF1B, LSM11, RPL31P20, VAV3, SLITRK6, CILK1, EPB41, KRT18P38, AKAP9, RP11-578F21.6, CXXC4, H4C13, TMEM45B, SEMA6D, KLHL15, CR848007.5, HEMGN, CR769776.3, GALC, BMP2K, GALNTL6, GOLT1A, ZDHHC21, ADGRB3

Transcription factor: BCL11A (BCL11 transcription factor A)
